Organism: Mus musculus
Source: RegNetwork

Targets (982):
Efna5, Zfp142, Zmym4, Slc37a3, Pthlh, Plekhf2, Hecw1, Frmd4a, Fabp3, Slc4a7, Pik3cb, Scml2, Pitpna, Rnls, Chic2, Dclre1b, Zfp113, Nasp, Creb5, Megf6, Aqp4, Kifc2, Reps2, Stx1a, Rab6b,
Cox10, Stag2, Pcyt1b, Spns1, Gas7, Akap17b, Dag1, Diablo, Col4a5, Nod2, Vps37c, Syncrip, Fam241a, Klhl25, Lmnb1, Ppp1r13b, Adam22, Fcho2, Mmel1, Baiap2, Arhgef5, Eps15, Zfp568, Chtf8, Abcb6,
Ifi30, Sh3tc2, Col2a1, Kmt5b, Bmf, C1qtnf3, Dab2ip, Epha1, Plppr4, Sp1, Slc22a7, Csrnp2, Cd38, Nudt11, Abcg5, Cx3cl1, Kif26a, Phyhipl, Pik3r1, Arrdc4, Trp53inp1, Cfl2, Frem1, C77370, Ybx3,
Fbxl20, Trp53inp2, Adamts9, Drp2, Clrn3, Blm, Ubn1, Tmprss3, Ttll6, Luzp1, Rab15, Nckap5l, Chrd, Arf2, Hinfp, Zbtb41, Dpysl2, Cd276, Kmt5c, Trim63, Ide, Pdgfb, Dusp2, Sez6, Dnmt3a,
Serpinh1, Arfgef2, Zfp609, Prkra, Hrk, Nfib, Rps15a, Asph, Nfatc4, Ric1, Tmem127, Tmem33, Fmn1, Kbtbd8, Syne1, Zfp641, Mcl1, Loxl4, Metap2, Prpf40a, Rtl6, Mapk8, Sestd1, Megf11, Hip1,
Psme4, Xkr7, Ddx4, Kif3c, Hs3st3b1, Adamts20, Epc1, Emc3, Akt3, Kdm6b, Thsd4, Nfia, Fbxw7, Nup160, Mapk10, Arnt, Tspan4, Pcdhac2, Phlpp2, Srgap2, Col4a3, Tmtc3, AU019823, Frat2, Arpp21,
Kdm2a, BC068281, Nol4l, Clmn, Isl1, Ercc6, Rybp, Dip2b, Fbxw9, Trim9, Apc, Hcn1, Klf2, Eml5, Cpeb3, Rapgefl1, Ptbp3, Akip1, Zdhhc5, Slc30a3, Pomk, Abhd5, Insig1, Spast, Slco5a1,
Daxx, Ccdc85a, Gabpb2, Thoc1, Col11a1, Stambpl1, Hycc2, D630039A03Rik, Ppp2ca, Fem1b, Treml1, Elf2, Camk1d, Kdm5c, Epb41l4b, Pcnx1, Ak3, Entpd7, Ccdc117, Fam110a, Zfx, Hbp1, Fam131b, Yy1, Dhps,
Bet1, Cdc7, Sfpq, Slc6a2, Mbtd1, Rnd1, Dbt, Bahd1, Fga, Nfat5, Bace1, Strn4, Pcdha7, Pdgfra, Def8, Capn7, Col9a1, Spry4, Dgkh, Naa60, Fbrs, Nrbp1, Npas4, Lasp1, Rala,
Atxn1l, Col4a1, Ncoa4, Eln, Kmt5a, Mllt11, Trafd1, Ntrk2, Spen, Pdhx, Cbx5, Cartpt, Vcl, Vps25, Zfp354a, Rnpepl1, Tgfb2, Ralgapa1, Matcap1, Klf4, Sike1, Wfdc3, Kctd15, Snx4, Emid1,
Abce1, Mest, Las1l, Aff4, Armh3, Bdh1, Sh3glb1, Ncoa3, Dnajb11, Pcdha10, Tnfrsf1a, Kdm5a, Tet3, Gtf3c4, Clk2, Sbf2, Tubb2b, Atad2b, Rfx7, Map4k4, Fer, Cav2, Btg2, Pkmyt1, Etv6,
Narf, Col5a1, Ing2, Gpr37, Rela, Pitpnm2, Slc31a1, Dpysl5, Setdb1, Igsf1, Eva1b, Gid4, Gsk3b, Zfp532, Kcnc1, Pcdha6, 4921509C19Rik, Prrt4, Maz, Ark2c, Tet2, Cstdc1, Larp4, Snx24, Dbf4,
Zfp91, Gmfb, Ago1, Scn3b, Ctnnbip1, Arrdc3, 1700110I01Rik, Elmod2, Fam168b, Gpr101, Mybl2, Ndrg4, Lysmd1, Zbtb34, Fyn, Plppr5, Slc30a10, Tmeff1, Hmcn1, Gpcpd1, Brwd3, Nova1, Dnmt3b, Phf21a, Mfap5,
Rnf138, Med26, Schip1, Zbtb43, Pcdha12, Erp44, H3f3a, Proser1, Smtnl2, Pitpnm3, Lmtk2, Rnf214, U2surp, B3gnt8, Ppm1d, Ky, Rmnd5a, Pigm, Timd2, Zbtb10, Onecut2, Mast4, Natd1, Patz1, Hspg2,
Glis2, Traf3, Ltbr, Sptlc2, Nav2, Ssc4d, Col26a1, Ibsp, Bora, Trim37, Col24a1, Tmem229b, Sun1, Nkrf, Mfap2, Peak1, Phldb3, Amer1, Palm, Ythdf1, Nanp, Itga5, Abhd4, Nktr, Dgkk,
Srsf10, Hmgcr, Urm1, Lep, Adamts10, Col5a2, Papola, Gcc2, Socs7, Klhl42, Fam184b, Tmem86a, Plekha1, Impdh1, Fras1, Ctsf, Slk, Garre1, Auts2, Mief1, Plekha8, Elp3, Col5a3, Rexo1, Pigo,
Orai3, Kctd20, Dtwd2, D430041D05Rik, Dhx15, Tmem201, Slc39a9, Phc1, Tmem236, Adam12, Acap3, Rhox8, Gfod1, Dusp18, Tmc5, Zer1, Xkr4, Mpzl1, Kctd3, Atp1b1, Icos, Ro60, Tmem183a, Ldlrad3, Cbx2,
Hexa, Smpd3, Sack1g, Gtf2e2, Atxn7l3b, Kif26b, Dcaf12, Cyb561d1, Paip2, Mtmr4, Upk1b, Sox12, Mier3, Lamc1, Rarb, Tfec, Tectb, Elmo2, Nckap5, Wbp1l, Adam19, Pcdh17, Fermt2, Tspan14, Sdc2,
Nebl, Xkr6, Traf4, Ppp4r3b, Ccser2, Rrp12, Oxr1, Mat2a, Tsc22d3, Slc16a1, D630045J12Rik, Hdac4, Mmp24, Dctn6, Rnf122, Rras2, Rragb, Irf1, Hapln1, Ptp4a1, Pdcd11, Smarcc1, Fam167a, Atp1b4, Tmem65,
Ptprt, Mafb, Golga7, AI118078, Cnot6, Tbc1d7, Sgk1, Mapkbp1, Parg, Col16a1, 4921524J17Rik, Pcdha3, Zbtb40, Nap1l3, Ccn4, Elovl4, Slc25a22, Zfp362, Rab12, Rev3l, Pdgfrb, Ube2k, Stmp1, Fam219b, Tcf4,
Dsg1c, Tlcd3b, Tbx21, Bicd1, Ppic, Tcp11l2, Mif4gd, Adam15, Ccdc88a, Cpsf7, Stx17, Pik3r3, Sparc, Ptprk, Ctnnd1, Enpp2, Gpr156, Cemip, Ccna2, Cntnap4, Jarid2, Col19a1, Col7a1, Adcyap1r1, Msl1,
Nras, Oas1h, Ino80d, Tnfrsf4, Cd244a, Nkiras2, Morf4l1, Arhgap28, Mfap3, Rab30, Scai, Spata2l, P3h1, Ocstamp, Atp2b1, Tdg, Tfap2c, Rps6kc1, Unk, Zfp36l1, Hat1, Mmp2, Ctdspl2, Ncor2, Brca1,
Sh2b1, Adamts15, Nsd1, Wdr26, Gmeb1, Robo1, Hoxa10, Nphp4, Tfeb, Rab14, Kirrel1, Amot, ORF61, Mark3, Ca3, Sec31b, Setd5, Ski, Ndc1, Slc16a2, Plp1, Ttc14, Arhgap36, Ttyh2, Dennd4a,
Nfatc3, Gan, Nfic, Skida1, Gng2, Poglut2, Tanc1, Asb11, Mstn, Etv4, Senp1, Arvcf, Zfp346, Prickle2, Atp13a1, Stau1, Nrsn1, Svil, Larp4b, Gab1, Lif, Usp34, Ppip5k2, Ubtd2, Lamtor1,
Azin2, Eml4, Ddx1, Dbc1, Smarce1, Shroom2, Dcx, Pdik1l, Bach2, Fign, Pan2, Arl4a, Pcdhac1, Ccnd2, Morf4l2, Dcaf7, Islr2, Gxylt2, Ifi203, Tspan9, Insrr, Rere, Ing4, Bbc3, Tmem151b,
Zdhhc21, Qki, Enpp5, Fstl1, Col6a3, Htr7, Sypl2, Ndst1, Slc1a2, Usp42, Hoxd3os1, Gpr150, Ppm1e, Iffo2, Zfyve26, Itgb1, Fam193b, Rabl3, Mlf1, Ret, Per3, Ttc39a, Pmp22, Prrc2c, Slc71a2,
Mga, Erlin2, Rlf, Rap1gds1, Nlrx1, Zfp445, Taf5, Calcr, Ss18l1, Dolpp1, Map2k6, Mtcp1, Ahr, Hdac1, Cnpy1, Macrod2, Ctps1, Dcun1d4, Tnrc6b, Ptprd, Vash2, Ccnj, Asgr1, Stk35, Erp29,
Ddx3y, Slc35b2, Mapre2, Vegfa, Lsm11, Akap5, Dusp22, Nav1, Ap4e1, Ank3, Naa40, Blmh, Arpp19, Ubtf, Crispld1, Hapstr1, Cpeb1, Dio2, Otud4, Cdc42bpa, Pcdha1, Ubfd1, Calm3, Sspn, Bmpr1a,
Atg9a, Nrep, Ireb2, Stmn2, Cxcl9, Bsdc1, Prpf3, Lims1, Oxtr, Dnajc27, Grip1, Akap13, Prkn, Kctd5, 9530068E07Rik, Rlim, Hook3, Dlg2, Ern1, Sfrp4, Celf2, C1qtnf6, Syt7, Fubp1, Pcdha5,
Ccdc28b, Ccnyl1, Med12l, Npas3, Adamts17, Eml6, Enho, Zfp36, Dppa3, Ppp1r3d, Sptan1, Ccdc80, Ano2, Atg16l2, Tmod3, Amfr, Cdkl2, Hic2, Fbxo42, Me3, Col4a4, Pgap2, Xpnpep1, Kcnc3, Tnrc18,
Pdgfa, Ywhae, Emp1, Gpr85, Daam1, Hbegf, Tmem161b, C130073F10Rik, Brd8dc, Hpcal4, Pex5, Col27a1, Otud7a, Mxi1, Socs1, Map6, Bsnd, Dab1, Eif4e2, Tsc22d2, Pdgfc, Zfp366, Hif3a, Fbn1, Shq1,
Fam76b, Klf12, Mical2, Tet1, Klhdc3, Tmem169, Ubn2, Cdk16, Il1rap, Appl1, Dtx4, Abi1, Rcor1, Pxdn, Trib2, Klhl32, Tll1, Dot1l, Cldn1, Cbx6, Kin, Tnfaip1, Scamp5, Dennd2c, Atrn,
Rnf169, Thoc2, Kcnc2, Dip2c, Pakap, Mex3b, Ankrd49, Tubb2a, Cep43, Gng12, Lin7a, Col22a1, Zfp282, N4bp2l1, Zfp827, Spsb4, Tbc1d13, Unc13b, Ccdc158, Agpat4, Atad5, Prr14l, Dennd1b, Has3, Btla,
Ehhadh, Lox, Slc5a8, Lpl, Sh3bp5l, Dicer1, Ptafr, Wdfy1, Ccnl2, Col4a2, Usf3, Sppl2b, Morc2a, Zfp704, Igf1, Nufip2, Pcdha8, Wdr59, Cdc42, AI593442, Snx22, Dpp3, Mblac2, Tpk1, Adamts18,
Mycn, Retreg3, Ypel2, Samtor, Ppp1cb, Col8a1, Igsf9, Prr3, Dnm3, Dnaaf6, Adam23, Col3a1, Zfp46, Pcdha2, Timcc, Bcl11b, Ace2, Drd1, Sms, Col4a6, Hmgn3, Zbtb5, Hlf, Fos, Il21,
Ephb3, Ptx3, Mtss2, Rhobtb1, Rnf19a, Clec2l, Vps26b, Hnf4g, Pcsk4, Hnrnpul1, Bak1, Def6, Purg, Pcdha11, Stard8, Zbtb47, Birc6, Fam78b, Sack1f, Wwtr1, Chfr, Rnd3, Slc43a2, Cecr2, Abcc3,
Prelp, Ddx3x, Tsc22d4, Map2k4, Tiam1, Cnr1, Dpf1, Col1a2, Agtr2, Serinc5, Erc1, Ifng, Pcgf3, G6pc1, Runx1t1, Ankrd13b, Smpdl3a, Srcin1, Elavl4, Gjd2, Per1, Ednrb, Samd4, Camta1, Bcl2l2,
Gtpbp2, Elac1, Nav3, Spry1, B230219D22Rik, Rcc2, Il5ra, Gpx7, B3galt1, Gcsam, Ankrd52, Ankrd13c, Idh2, Eomes, Sidt1, Ythdf3, Foxj2, Fez2, E2f7, Fbn2, Sh3rf3, Pten, Faim, Rab40c, Nid2,
Lpar3, Ddah2, Dpp4, Cnih1, Ank1, Banp, Osbp, Klhl28, Rbm27, Strn3, Kdm5b, Cbx4, Tpm1, Hepacam, Zfp644, Josd1, Camk2g, Fzd5, F11r, Ophn1, Dgkd, Pcdha4, Chsy1, Lig3, Col15a1,
Iffo1, Tmem255a, Cep68, Snx8, Spryd3, Rtel1, Pcdha9

Regulator: mmu-miR-29c-3p
